microRNA set: ubiquitin-like protein conjugating enzyme binding
Species: Homo sapiens
Database: miEAA, miRPathDB GO Molecular function mature

microRNAs (8):
hsa-miR-6769a-5p, hsa-miR-5197-3p, hsa-miR-6890-5p, hsa-miR-27a-5p, hsa-miR-6769b-5p, hsa-miR-6805-5p, hsa-miR-1304-5p, hsa-miR-92a-2-5p
